Organism: Homo sapiens
Source: Harmonizome dataset CTD Gene-Chemical Interactions
Set type: chemical
Association: gene-chemical associations by manual literature curation
Measurement: association by literature curation

Genes (16):
- NR1I2 (nuclear receptor subfamily 1 group I member 2)
- ABCC3 (ATP binding cassette subfamily C member 3)
- BAX (BCL2 associated X, apoptosis regulator)
- CYCS (cytochrome c, somatic)
- ABCG2 (ATP binding cassette subfamily G member 2 (JR blood group))
- AR (androgen receptor)
- AFP (alpha fetoprotein)
- ABCC1 (ATP binding cassette subfamily C member 1 (ABCC1 blood group))
- PGR (progesterone receptor)
- AIFM1 (apoptosis inducing factor mitochondria associated 1)
- ABCC2 (ATP binding cassette subfamily C member 2)
- CYP1A2 (cytochrome P450 family 1 subfamily A member 2)
- SHBG (sex hormone binding globulin)
- ESR1 (estrogen receptor 1)
- BCL2 (BCL2 apoptosis regulator)
- COMT (catechol-O-methyltransferase)

Gene list: zearalenol
Link: http://ctdbase.org/detail.go?type=chem&acc=C029659
